# lipoprotein catabolic process (GO:0042159)

Organism: Rattus norvegicus
Source: miEAA, GO Annotations indirect mature

microRNAs (1):
rno-miR-30a-5p
